Organism: Homo sapiens
Source: Harmonizome dataset DISEASES Text-mining Gene-Disease Association Evidence Scores
Set type: disease
Association: gene-disease associations from automated text-mining of biomedical literature
Measurement: association by text-mining

Genes (27):
- GRK1 (G protein-coupled receptor kinase 1)
- RHO (rhodopsin)
- SAG (S-antigen visual arrestin)
- CACNA1F (calcium voltage-gated channel subunit alpha1 F)
- RDH5 (retinol dehydrogenase 5)
- GRM6 (glutamate metabotropic receptor 6)
- NYX (nyctalopin)
- CACNA2D3 (calcium voltage-gated channel auxiliary subunit alpha2delta 3)
- RGS11 (regulator of G protein signaling 11)
- EGOT (eosinophil granule ontogeny transcript)
- NR2E3 (nuclear receptor subfamily 2 group E member 3)
- RP2 (RP2 activator of ARL3 GTPase)
- GNAT1 (G protein subunit alpha transducin 1)
- ARRB1 (arrestin beta 1)
- SLC1A7 (solute carrier family 1 member 7)
- PADI2 (peptidyl arginine deiminase 2)
- TRPM1 (transient receptor potential cation channel subfamily M member 1)
- VAMP2 (vesicle associated membrane protein 2)
- ABCA4 (ATP binding cassette subfamily A member 4)
- CNGA3 (cyclic nucleotide gated channel subunit alpha 3)
- PDE6B (phosphodiesterase 6B)
- SLC17A7 (solute carrier family 17 member 7)
- GAB2 (GRB2 associated binding protein 2)
- RCVRN (recoverin)
- NDP (norrin cystine knot growth factor NDP)
- GK (glycerol kinase)
- MCM8 (minichromosome maintenance 8 homologous recombination repair factor)

Gene set: hereditary night blindness
OMIM mapping confirmed by DO. [SN]. (Human Disease Ontology, DOID_8498)
